# BL2581 (RPTOR)

Organism: Homo sapiens
Source: Harmonizome dataset NURSA Protein Complexes
Set type: protein complex
Association: protein-protein complex associations by identification of protein in complex recovered using IP-MS
Measurement: protein complex by immuno-precipitation followed by mass spectrometry

Genes (168):
ACTA2, ACTB, ACTC1, ACTG1, ACTG2, ACTL6A, ACTN4, AFDN, ALDOA, ATG3, B3GLCT, BICRA, BRD3, BRD4, C2CD5, CABIN1, CAD, CAND1, CCT8, CDC5L, CLTC, CLTCL1, CPSF6, CUX1, DCD,
DDB1, DDX17, DDX21, DDX5, DHX9, DSG1, DSP, ECPAS, EEF1A2, EEF1B2P3, EFTUD2, EIF3A, EMSY, EXOSC4, FASN, FLII, FLNA, FLNB, FUBP1, GAPDH, GATAD2B, GSN, GTF2I, H2AC8, H2BC10,
HADHA, HDAC1, HIRA, HNRNPM, HNRNPR, HNRNPU, HRNR, HSD17B4, HSP90AA1, HSP90AB1, HSP90B1, HSPA1B, HSPA1L, HSPA2, HSPA5, HSPA6, HSPA8, HSPA9, IARS1, INPPL1, INTS1, IQGAP1, KARS1, KCTD3, KNSTRN,
KPNB1, LIMCH1, LIX1L, LMNA, LMO7, LRPPRC, MALT1, MATR3, METTL3, MFAP1, MICAL3, MKI67, MPRIP, MTOR, MYH10, MYH11, MYH9, MYO18A, MYO1C, MYO1E, MYO5A, MYO6, NONO, NPEPPS, NUCLEOLIN,
NUMA1, NUSAP1, PABPC1, PARP1, PCBP2, PCNT, PDE10A, PDS5A, PFAS, PFKL, POLD1, PPFIA1, PPP1R12A, PRKDC, PRMT5, PRPF8, PRRC2A, PWP1, RBBP5, RBM14, RBM15, RBM39, RPS3, RPTOR, RRBP1,
SCRIB, SF3B2, SF3B3, SFPQ, SIRAL2, SMARCA4, SMC2, SMC3, SNRNP200, SPECC1L, SPTAN1, SPTB, SPTBN1, SPTBN2, SSH2, SUPT16H, TARDBP, TCOF1, THEMIS, TJP1, TOP1, TOP2A, TOP2B, TRIM39, TUBA1B,
TUBA3E, TUBB, TUBB2A, TUBB4B, UBN1, UBN2, UBQLN1, UGDH, UHRF1, USP39, UTP18, VARS1, VIM, VIRMA, WIZ, XRCC6, ZNF106, ZNF594
